GO term: P-type magnesium transporter activity
Species: Mus musculus
Database: Gene Ontology annotations
Description: Enables the transfer of a solute or solutes from one side of a membrane to the other according to the reaction: ATP + H2O + Mg2+(out) = ADP + phosphate + Mg2+(in).
Identifier: GO:0015444
Synonyms: magnesium importing ATPase activity
Parent terms: is a magnesium ion transmembrane transporter activity; is a P-type ion transporter activity; is a ATPase-coupled monoatomic cation transmembrane transporter activity
Aspect: molecular function
Evidence codes: IBA biological aspect of ancestor; IDA direct assay; IEA electronic annotation; ISO sequence orthology

Genes annotated directly (1):
- Tmem94 (transmembrane protein 94): enables, IDA PMID:38513662; IBA; IEA; ISO
